Set: nocodazole BOSS
Species: Homo sapiens
Database: Enrichr library DSigDB
Set type: genes related to a drug: targets, kinase assay hits, perturbation signatures and literature links
Resource: http://tanlab.ucdenver.edu/DSigDB/DSigDBv1.0/

Genes (48):
AURKB, CHEK2, ABCB1, HSPB1, CREBBP, VDR, BCL2, NR1H4, AHR, ATAD5, MXI1, STK33, ROCK1, CCNB1, ACOX2, MAPK3, TUBE1, AR, PAX8, TDP1, ATP8A2, F3, ATP1B1, CDK1, TP53,
BUB1, IMMT, CFTR, INCENP, NR0B1, KIF11, PCNA, GMNN, HPD, PPARG, POTEF, ELF3, CHEK1, BUB1B, AURKC, RAB5A, SLC25A20, MDM2, MDM4, NDC80, NFE2L2, IDUA, CYP1A2
